dendriole
Homo sapiens, Harmonizome dataset COMPARTMENTS Text-mining Protein Localization Evidence Scores

Small dendrites that makes up a brush structure found as the terminal specialization of a dendrite of a unipolar brush cell (UBC). (Gene Ontology, GO_0044293)

Set type: cellular component
Association: protein-cellular component associations from automated text-mining of biomedical literature
Measurement: association by text-mining

Genes (7):
PCSK7, GRM2, GRM1, GRM5, RICTOR, CALB2, CHAT
